GO term: nicotinate-nucleotide adenylyltransferase activity
Species: Aspergillus nidulans FGSC A4
Database: Gene Ontology annotations
Description: Catalysis of the reaction: nicotinate beta-D-ribonucleotide + ATP + H+ = deamido-NAD+ + diphosphate.
Identifier: GO:0004515
Synonyms: ATP:nicotinate-nucleotide adenylyltransferase activity
Parent terms: is a adenylyltransferase activity
Aspect: molecular function
Evidence codes: IBA biological aspect of ancestor; IEA electronic annotation

Genes annotated directly (1):
- ANIA_01745 (nicotinamide/nicotinic acid mononucleotide adenylyltransferase): enables, IBA; IEA
